# response to TNF agonist (GO:0061481)

Organism: Mus musculus
Source: miEAA, GO Annotations indirect mature

microRNAs (13):
mmu-miR-1195, mmu-miR-1199-5p, mmu-miR-1b-5p, mmu-miR-3082-5p, mmu-miR-3089-5p, mmu-miR-466b-3p, mmu-miR-466c-3p, mmu-miR-466m-3p, mmu-miR-466o-3p, mmu-miR-466p-3p, mmu-miR-5135, mmu-miR-759, mmu-miR-876-5p
